microRNA set: chr7 130876747 130877539
Species: Homo sapiens
Database: miEAA, miRBase Cluster precursor

microRNAs (2):
hsa-mir-29a, hsa-mir-29b-1
